negative regulation of apoptotic signaling pathway
Danio rerio, Gene Ontology annotations

Any process that stops, prevents or reduces the frequency, rate or extent of apoptotic signaling pathway.

Identifier: GO:2001234
Synonyms: negative regulation of apoptotic signalling pathway
Parent terms: is a negative regulation of signal transduction; is a negative regulation of apoptotic process; is a regulation of apoptotic signaling pathway
Regulates: negatively regulates apoptotic signaling pathway
Child terms with annotated genes: negative regulation of mitochondrial outer membrane permeabilization involved in apoptotic signaling pathway (1); negative regulation of extrinsic apoptotic signaling pathway (9); negative regulation of intrinsic apoptotic signaling pathway (12)
Aspect: biological process
Evidence codes: IBA biological aspect of ancestor

Genes annotated directly (2):
- tpt1 (tumor protein, translationally-controlled 1): involved in, IBA
- tmbim6 (transmembrane BAX inhibitor motif containing 6): involved in, IBA

Further genes annotated to more specific terms (21):
- mdm2 (MDM2 proto-oncogene)
- grinab (glutamate ionotropic receptor NMDA type subunit associated protein 1b)
- snx13 (sorting nexin 13)
- mpv17l (MPV17 mitochondrial membrane protein like)
- vax1 (ventral anterior homeobox 1)
- faim2b (Fas apoptotic inhibitory molecule 2b)
- bcor (BCL6 corepressor)
- vax2 (ventral anterior homeobox 2)
- rnf34a (ring finger protein 34a)
- syvn1 (synovial apoptosis inhibitor 1, synoviolin)
- herpud1 (homocysteine inducible ER protein with ubiquitin like domain 1)
- si:ch211-284o19.8 (si:ch211-284o19.8)
- rnf2 (ring finger protein 2)
- hyou1 (hypoxia up-regulated 1)
- bcl6aa (BCL6 transcription repressor aa)
- ddias (DNA damage induced apoptosis suppressor)
- faimb (Fas apoptotic inhibitory molecule b)
- tmbim1a (transmembrane BAX inhibitor motif containing 1a)
- nme5 (NME/NM23 family member 5)
- rnf34b (ring finger protein 34b)
- src (SRC proto-oncogene, non-receptor tyrosine kinase)
